# docosahexaenoic

Organism: Homo sapiens
Source: Harmonizome dataset GeneRIF Biological Term Annotations
Set type: biological term
Association: gene-biological term associations from literature-supported statements describing functions of genes
Measurement: association by literature curation

Genes (26):
- MAPK3 (mitogen-activated protein kinase 3)
- GPX1 (glutathione peroxidase 1)
- FAS (Fas cell surface death receptor)
- NFE2L2 (NFE2 like bZIP transcription factor 2)
- ABL1 (ABL proto-oncogene 1, non-receptor tyrosine kinase)
- SIRT1 (sirtuin 1)
- SREBF1 (sterol regulatory element binding transcription factor 1)
- PTGS2 (prostaglandin-endoperoxide synthase 2)
- MMP9 (matrix metallopeptidase 9)
- ACAT1 (acetyl-CoA acetyltransferase 1)
- FADS2 (fatty acid desaturase 2)
- CRP (C-reactive protein)
- NFKB1 (nuclear factor kappa B subunit 1)
- VCAM1 (vascular cell adhesion molecule 1)
- UGT1A1 (UDP glucuronosyltransferase family 1 member A1)
- MPO (myeloperoxidase)
- STAT3 (signal transducer and activator of transcription 3)
- FFAR1 (free fatty acid receptor 1)
- APP (amyloid beta precursor protein)
- APOE (apolipoprotein E)
- MAPK1 (mitogen-activated protein kinase 1)
- PLA2G4A (phospholipase A2 group IVA)
- KCNMA1 (potassium calcium-activated channel subfamily M alpha 1)
- FADS1 (fatty acid desaturase 1)
- HMOX1 (heme oxygenase 1)
- SNCA (synuclein alpha)
